brain ventricle stenosis
Mus musculus, Mouse Genome Informatics, Mammalian Phenotype annotations of single-gene genotypes

abnormal narrowing or constriction of one or more of the four communicating cavities within the brain that are continuous with the central canal of the spinal cord

Identifier: MP:0013228
Synonyms: cerebral ventricle stenosis
Parent terms: is a abnormal brain ventricle morphology
Child terms with annotated genes: collapsed brain ventricles (2)

Genes whose perturbation gives this phenotype (3):
- Casp9 (caspase 9): Casp9<tm1Flv>/Casp9<tm1Flv> PMID:9708735
- Cfap206 (cilia and flagella associated protein 206): Cfap206<tm1.2Gos>/Cfap206<tm1.2Gos> PMID:32376681
- Myo9a (myosin IXa): Myo9a<tm1.2Bah>/Myo9a<tm1.2Bah> PMID:19828736

Further genes annotated to more specific terms (2):
- Hsf2 (heat shock factor 2)
- Sec23a (SEC23 homolog A, COPII coat complex component)
